E2F6 (E2F transcription factor 6) (part 6 of 7)
Homo sapiens, UniBind robust binding sites

Method: ChIP-seq peaks with a well-placed motif match, within 1000 bases of a transcription start site; from most of the collection's experiments

Genes with a site, most supported first, continued:
NPDC1 MAN1B1 MAN1B1-DT LRRC26 RNF208 STPG3-AS1 TOR4A BX255925.4 ARRDC1 ENSG00000283411 EHMT1 ARRDC1-AS1 PLCXD1 GTPBP6 LINC00685 PPP2R3B AL732314.6 ENSG00000185960 AL672277.1 ENSG00000169093 CD99P1 MIR6089 LINC03112 GYG2 ARSL
PRKX PNPLA4 CLCN4 HCCS HCCS-DT ARHGAP6 CA5B ZRSR2 ENSG00000289237 CTPS2 SYAP1 PPEF1 PDHA1 BCLAF3 EIF1AX MBTPS2 EIF2S3 DMD TMEM47 FTH1P29 LANCL3 AF241728.1 MID1IP1 AF241728.2 MPC1L
ENSG00000225238 ZNF674-AS1 ZNF674 NDUFB11 RBM10 USP11 ZNF41 ENSG00000196741 SYN1 ELK1 ZNF630 AC244636.3 SSX13P ENSG00000233139 SSX1 ENSG00000234391 SSX9P EBP ENSG00000286268 TBC1D25 RBM3 AC115618.1 WDR13 WAS SUV39H1
AC231533.1 GATA1 SLC35A2 PIM2 OTUD5 ENSG00000288908 MAGIX ENSG00000286181 ENSG00000290184 PAGE1 CCNB3 NUDT10 MAGED1 AL591212.1 TSR2 MAGED2 PAGE2B PAGE5 MAGEH1 ENSG00000288739 RRAGB SPIN3 FAAH2 ARHGEF9 LOC128031833
ZC4H2 ZC3H12B OPHN1 YIPF6 ENSG00000289038 NALF2 KIF4A PDZD11 SNX12 MED12 OGT ENSG00000237265 CXorf49C RTL5 CHIC1 MAP2K4P1 XIST ENSG00000278039 FTX ENSG00000277922 ZCCHC13 NEXMIF ENSG00000232332 MAGT1 APOOL
ZNF711 SATL1 SYTL4 TAF7L TIMM8A ARMCX6 ARMCX3 ENSG00000228275 ARMCX5 ARMCX5-GPRASP2 GPRASP3 BEX4 BEX2 ZCCHC18 MORC4 RBM41 TSC22D3 AMOT DOCK11 CT47C1 STEEP1 RNF113A NDUFA1 NKAP GLUD2
CHCHD2P1 ENSG00000237426 ZDHHC9 ZNF280C ENSG00000225046 RBMX2 ENOX2 ARHGAP36 LINC01201 HS6ST2 USP26 PABIR2 RTL8B RTL8C CT45A10 SAGE1 SLC9A6 ENSG00000231513 RBMX ENSG00000291054 FMR1NB IDS MTMR1 HMGB3 VMA21
AF274853.1 PASD1 CSAG1 MAGEA12 CSAG4 NSDHL CETN2 MAGEA1 ENSG00000063587 DUSP9 ENSG00000232725 IDH3G SSR4 PDZD4 L1CAM ATP6AP1 ATP6AP1-DT PLXNA3 SLC10A3 FAM3A FUNDC2 CMC4 BRCC3 MTCP1 VAMP7
ENSG00000225880 LINC01128 ENSG00000230021 AL645608.1 RNF223 MIR200B TNFRSF18 C1QTNF12 ENSG00000230415 AURKAIP1 LINC01770 TMEM240 MMP23B SLC35E2B CALML6 PRKCZ PRKCZ-DT PLCH2 PRDM16-DT PRDM16 ENSG00000287828 ENSG00000227589 AJAP1 Z98259.2 CHD5
PLEKHG5 NOL9 TAS1R1 THAP3 ENSG00000228750 MIR34AHG LNCTAM34A AL928921.1 ENSG00000280113 PGAM1P11 AL354956.1 ENSG00000272078 AL031291.1 DRAXIN RN7SL649P LRRC38 LOC107984918 PDPN FHAD1 AGMAT TMEM82 FBLIM1 AL355994.3 ARHGEF19 ENSG00000237276
RNU1-1 AL137802.2 ENSG00000285853 ENSG00000268869 RNU1-5P LOC107985101 LOC105376805 PADI4 ARHGEF10L IGSF21 KLHDC7A PAX7 LOC124903871 ENSG00000187952 ENSG00000227001 ENSG00000289715 ENSG00000231978 EPHA8 C1QB EPHB2 ZNF436 ZNF436-AS1 TCEA3 ENSG00000289835 IFNLR1
NCMAP ENSG00000264443 AL445471.2 ENSG00000259984 TMEM50A AL606491.1 AUNIP AL033528.2 CNKSR1 CATSPER4 CRYBG2 GPATCH3 NR0B2 SYTL1 LOC105376892 FGR ENSG00000233975 STX12 AL020997.2 AL353622.2 RAB42 LINC01778 PEF1 ENSG00000235790 AC114488.3
AL354919.2 BSDC1 ENSG00000229259 ENSG00000254553 ZBTB8B HPCA ENSG00000278966 AZIN2 AL513327.1 ZSCAN20 CSMD2 C1orf94 GJB3 GJA4 DLGAP3 TFAP2E TFAP2E-AS1 EVA1B OSCP1 AC117945.1 LOC124904023 AL353604.1 LINC01343 ENSG00000238063 AKIRIN1
NT5C1A RIMS3 LOC100128362 AL391730.2 HIVEP3 CCDC30 TMEM269 ENSG00000233708 ENSG00000288955 CFAP144 AL139289.3 ARTN OOSP1P1 ENSG00000225447 RPL6P1 TMEM275 KNCN CYP4X1 AL135960.1 FOXE3 FOXD2 TRABD2B ELAVL4 DMRTA2 ENSG00000237130
ENSG00000224680 GPX7 SHISAL2A PODN CZIB CZIB-DT AL355483.1 ENSG00000288527 DMRTB1 ACOT11 TTC22 TMEM61 LOC105378736 PLPP3 FYB2 DAB1 CYP2J2 C1orf87 KANK4 ATG4C ALG6 AL445205.1 CACHD1 LINC01359 AC119800.1
PDE4B SGIP1 DYNLT5 IL12RB2 WLS LRRC40 LINC01788 ZRANB2-DT AL513166.1 LRRIQ3 FPGT FPGT-TNNI3K ERICH3 LHX8 ST6GALNAC5 AK5 ENSG00000233099 GIPC2 PTGFR ADGRL4 ADGRL2 LPAR3 MCOLN2 DNAI3 C1orf52
BCL10 ENSG00000223653 LINC01140 ENSG00000286758 AC092805.1 LINC02788 BRDT EPHX4 ENSG00000289483 RN7SL692P F3 ENSG00000288736 SLC44A3 ALG14 MIR2682 MIR137HG ENSG00000288810 AC104453.1 SNX7 ENSG00000280040 DBT ENSG00000230287 OLFM3 COL11A1 NTNG1
ENSG00000289612 VAV3 VAV3-AS1 AKNAD1 TAF13 ELAPOR1 PSMA5 CYB561D1 GNAI3 ENSG00000290117 GSTM2 GSTM1 CSF1 ALX3 KCNA2 KCNA3 CIMAP3 DDX20 KCND3 LINC01750 LINC01356 ENSG00000224167 PTPN22 OLFML3 SYT6
ENSG00000236480 BCAS2 TSPAN2 NGF ENSG00000232185 AL358072.1 LOC105378933 AL139420.2 AL359915.1 LINC01780 ADAM30 NBPF26 NOTCH2NLR RNVU1-19 AC253572.2 RNVU1-4 RNVU1-23 RNVU1-18 RNVU1-2A CD160 RNVU1-6 ENSG00000233396 AC239799.2 RNU1-151P RNVU1-7
ENSG00000235988 RNVU1-1 RNVU1-27 SV2A CA14 AC242988.1 APH1A TARS2 ECM1 ENSG00000203804 ENSG00000289457 ENSA LOC112268239 HORMAD1 UBE2D3P3 AL592424.1 VPS72 PI4KB AL391069.3 RFX5 RFX5-AS1 AL391335.1 C2CD4D AL450992.3 AL450992.1
S100A6 CRTC2 RPS27 HAX1 ENSG00000287064 PBXIP1 MIR4258 DPM3 ENTREP3 ASH1L ASH1L-AS1 SYT11 RIT1 SSR2 LOC105371729 IQGAP3 AL590666.5 MIR765 ETV3L ENSG00000286073 KIRREL1 ENSG00000227295 IFI16 AIM2 ACKR1
KCNJ10 DCAF8 DCAF8-DT VANGL2 SLAMF6 TSTD1 ENSG00000270149 NECTIN4 KLHDC9 UFC1 TOMM40L MIR5187 PCP4L1 MPZ HSPA7 LOC100422526 ENSG00000254706 NUF2 LOC127814295 ENSG00000225487 LMX1A CCDC181 GORAB GORAB-AS1 PRRX1
ENSG00000231424 FMO4 GM2AP2 ENSG00000236741 SLC9C2 ANKRD45 ENSG00000285777 BRINP2 ENSG00000289432 ENSG00000224620 NPHS2 RNU5F-2P AL160286.2 FAM163A XPR1 KIAA1614 KIAA1614-AS1 MR1 ENSG00000289573 RGS8 ENSG00000224040 NMNAT2 ENSG00000290066 ENSG00000285847 ENSG00000286378
SWT1 TRMT1L TPR ODR4 PTGS2 ENSG00000273129 AL713866.1 AL138927.1 SCARNA18B LOC105371672 KCNT2 LHX9 ENSG00000287989 ENSG00000290125 NR5A2 GPR25 INAVA LAD1 AC119427.1 ENSG00000235121 ENSG00000234678 AL691482.3 CYB5R1 CHI3L1 RNU6-487P
FMOD LRRN2 DSTYK LEMD1-DT SLC60A1 SLC26A9 AVPR1B AVPR1B-DT IL19 C1orf116 PFKFB2 ENSG00000284237 MIR205HG IRF6 ENSG00000289700 SYT14 SERTAD4 ENSG00000203706 HHAT RNU5A-8P SNX25P1 ENSG00000288738 NEK2 NEK2-DT ENSG00000237980
ENSG00000235182 ENSG00000282718 PROX1-AS1 AC011700.1 PROX1 PTPN14 KCNK2 ESRRG LINC02869 RPL7AP81 MARK1 C1orf115 MTARC1 ENSG00000286231 LINC02257 CCDC185 SEPTIN7P13 ENSG00000291068 ENSG00000286719 SDE2 ENSG00000289341 ENSG00000270598 ACBD3 ENSG00000275406 ENSG00000289348
STUM ITPKB ENSG00000227711 ENSG00000215811 RNA5S17 ENSG00000183929 RHOU TMEM78 RN7SKP276 ACTA1 TRIM67-AS1 SIPA1L2 LINC01745 PCNX2 ENSG00000251508 MIR4427 AL122008.1 LINC01354 ENSG00000288760 LOC124900421 AL160408.2 ENSG00000228044 LINC02961 LINC02971 ENSG00000229291
NID1 HEATR1 RYR2 CHRM3 RGS7 LOC124904601 AL359764.2 AL359764.3 TUBB8P6 PLD5 LOC100420879 ENSG00000225401 CATSPERE KIF26B-AS1 LINC01743 ENSG00000227671 TRIM58 ENSG00000226191 ENSG00000289367 OR2T10 TUBB8 ADARB2 AL513304.1 ENSG00000234170 LOC105376350
PFKP-DT ENSG00000289994 ENSG00000229672 AL513303.1 TUBAL3 ENSG00000232807 ENSG00000229664 LINC02649 KIN ATP5F1C AL390294.1 GATA3 CCDC3 LOC105376419 AL355870.1 NUTF2P5 FRMD4A MEIG1 ITGA8 C1QL3 AL353576.1 ST8SIA6-AS1 SLC39A12 CACNB2 AIFM1P1
ENSG00000239539 PLXDC2 LOC124902388 RN7SKP37 ENSG00000279631 SPAG6 LOC124902392 C10orf67 C10orf67-AS1 KIAA1217 AL356113.1 GPR158-AS1 LOC101929073 APBB1IP ENSG00000236894 ENSG00000290843 PTCHD3 RAB18 ODAD2 AL390866.1 RNU6-1067P SVIL ENSG00000233190 NRP1 AL450313.1
ENSG00000288893 ZNF25 ZNF25-DT LINC01264 RASGEF1A RNU6ATAC11P CXCL12 DEPP1 ENSG00000230501 ZFAND4 GPRIN2 GDF10 GDF2 ENSG00000254929 ENSG00000226964 AC068898.1 DRGX SLC18A3 ENSG00000231345 PRKG1 ENSG00000227121 PCDH15 ENSG00000289158 FAM13C TMEM26-AS1
TMEM26 ZNF365 ENSG00000285837 LOC283045 ENSG00000270754 RPL21P92 DNAJC12 AL133551.1 TET1 NEUROG3 LOC101929021 COL13A1 LOC124902444 MACROH2A2 TYSND1 SAR1A NPFFR1 NODAL LINC02622 C10orf105 CHST3 SPOCK2 BMS1P4-AGAP5 GLUD1P3 BMS1P4
ENSG00000290737 SAMD8 KCNMA1 AC012560.1 AL583852.1 AL512662.2 ENSG00000235924 DPY19L2P5 PLAC9 NRG3 AL096706.1 LOC124902473 RPL7AP8 SNCG MMRN2 ENSG00000271880 ENSG00000272734 AL136982.7 AL138767.1 PAPSS2 CH25H IFIT3 SLC16A12 ENSG00000232229 ENSG00000234043
AL731553.1 PPP1R3C CYP26C1 ENSG00000226425 AL358613.2 RPL17P34 FFAR4 RBP4 ENSG00000234026 TCTN3 RNA5SP324 SLIT1 ARHGAP19 ARHGAP19-SLIT1 ZDHHC16 EXOSC1 GOLGA7B GOLGA7B-DT CRTAC1 PYROXD2 HPSE2 SEC31B HIF1AN LINC03191 BTRC
POLL DPCD FGF8 GBF1 SUFU BORCS7 ENSG00000270316 AL358790.1 AS3MT LOC124902567 INA SH3PXD2A STN1 GSTO2 MIR4482 LINC02620 SORCS3 SMNDC1 ENSG00000289954 ADRA2A ENSG00000233547 ENSG00000234393 ADRB1 TDRD1 VWA2
AFAP1L2 FHIP2A ATRNL1 GFRA1 LOC107984273 ENO4 VAX1 MIR3663 SLC18A2 SLC18A2-AS1 EMX2 LINC02674 FAM204A LINC00867 ENSG00000282413 PLPP4 LINC02930 TACC2 HTRA1 ENSG00000285955 DMBT1L1 CPXM2 CHST15 AL445237.1 NKX1-2
LHPP AL731571.1 MMP21 BCCIP UROS DHX32 ADAM12 INSYN2A FOXI2 ENSG00000279725 PTPRE AL157832.1 ENSG00000283141 CTAGE7P ENSG00000230098 AL450307.1 LINC01164 AL162274.2 AL162274.1 ENSG00000279982 DPYSL4 NKX6-2 ENSG00000224758 ENSG00000289039 VENTX
CALY PRAP1 ENSG00000254536 SPRN ENSG00000255533 IFITM2 IFITM1 ENSG00000251661 IFITM3 AC136475.5 ANO9 DRD4 AC131934.1 CEND1 SNORA52 MIR6744 PRADX AC068580.5 TNNI2 IGF2 IGF2-AS TSPAN32 C11orf21 TSSC4 KCNQ1
TRPM5 ENSG00000276015 KCNQ1DN ENSG00000274740 MRGPRE ZNF195 ENSG00000224555 OR55B1P RDXP1 BGLT3 UBQLN3 OR52N2 CCKBR ARFIP2 TIMM10B ENSG00000283977 SYT9 EIF3F TUB RIC3 RIC3-DT LMO1 STK33 SCUBE2 MIR5691
RNU6ATAC33P MIR8070 DKK3 MIR6124 ENSG00000254680 PARVA RASSF10 ENSG00000254670 ENSG00000254791 ENSG00000255088 SPON1 COPB1 CALCB CALCP INSC LINC02682 ABCC8 ENSG00000287898 OTOG LINC02729 MYOD1 SAA3P SAA1 RNA5SP334 LDHC
TSG101 ENSG00000289499 UEVLD ENSG00000254966 AC103974.2 PTPN5 NAV2-AS3 ENSG00000279266 NELL1 LUZP2 ENSG00000255505 FIBIN LIN7C BDNF-AS LINC00678 BDNF ENSG00000177447 KCNA4 MPPED2 ENSG00000278045 ENSG00000276530 PRRG4 KIAA1549L CD59 ENSG00000220204
SLC1A2 SLC1A2-AS2 PAMR1 PRR5L IFTAP RAG2 ENSG00000270588 LRRC4C MIR129-2 ALKBH3 ENSG00000246250 AC087521.1 ACCSL LINC02704 TSPAN18 LINC02685 SYT13 ENSG00000255267 LINC02716 MAPK8IP1 PHF21A CREB3L1 CSTPP1 AC090589.2 SPI1
MIR3161 SMTNL1 SERPING1 MED19 TMX2 TMX2-CTNND1 LOC100422398 OOSP4A ENSG00000256196 SLC15A3 CD5 VWCE DAGLA MIR6746 BEST1 SCGB1A1 AP001458.1 B3GAT3 BSCL2 TTC9C ZBTB3 NXF1 CHRM1-AS1 PLAAT5 LGALS12
RNU6-45P FLRT1 AP000721.2 LINC02724 PPP2R5B BATF2 SNX15 NAALADL1 VPS51 MRPL49 FAU AP000769.2 MASCRNA TALAM1 OVOL1 SNX32 BBS1 ENSG00000250105 C11orf86 POLD4 AP003419.2 CARNS1 PTPRCAP TMEM134 AP003385.3
ENSG00000231793 AP003096.1 ENSG00000250508 MRGPRF LOC338694 MYEOV ENSG00000260877 AP000439.3 FGF19 FGF3 AP003555.2 AP000879.2 SHANK2 KRTAP5-14P FOLR3P1 FOLR1 PHOX2A CLPB MIR139 P2RY2 LOC124902709 AP000763.4 FAM168A ENSG00000212961 CHRDL2
OR2AT4 ENSG00000284722 TPBGL MIR326 MAP6 LINC02757 ENSG00000291249 ACER3 MYO7A GDPD4 LOC124902723 USP35 KCTD21 TENM4 HIKESHI CCDC81 MIR3166 GRM5 NOX4 CHORDC1 ENSG00000280367 MTNR1B GPR83 ENSG00000288789 TRPC6
KIAA1191P2 BIRC2 ENSG00000288833 GRIA4 MSANTD4 CWF19L2 ALKBH8 LOC102723966 POU2AF3 LAYN ALG9 C11orf52 TEX12 ENSG00000289230 RBM7 C11orf71 ENSG00000255663 ENSG00000246100 ZPR1 APOA5 SIDT2 TAGLN DSCAML1 AP000757.2 FXYD2
FXYD6 FXYD6-FXYD2 TMPRSS13 TMPRSS4 SCN4B MPZL3 MPZL2 ENSG00000280032 CD3D PHLDB1 ENSG00000255239 ENSG00000255422 RPS25 TRAPPC4 ENSG00000283704 LOC124900316 ENSG00000254590 ENSG00000263873 AP001360.3 POU2F3 MIR125B1 ENSG00000254935 JHY BSX LINC02727
GRAMD1B OR8F1P ROBO3 AP003501.1 SLC37A2 KIRREL3 KIRREL3-AS3 FLI1 KCNJ5 KCNJ5-AS1 BARX2 TMEM45B ENSG00000255535 ADAMTS8 AP002856.3 ENSG00000224795 NTM ENSG00000238262 OPCML ENSG00000279711 AP004606.1 LINC02743 ENSG00000213153 IGSF9B LINC02731
ENSG00000254481 B3GAT1 B3GAT1-DT LINC02714 WNT5B ENSG00000151067 AC005414.1 AC005865.2 ENSG00000291189 ENSG00000257048 PRMT8 THCAT155 FGF23 FGF6 KCNA6 AC006063.4 KCNA1 AC005906.2 KCNA5 NTF3 ANO2 TNFRSF1A LPAR5 ACRBP ING4
AC125494.1 GNB3 MIR200CHG EMG1 PHB2 ENSG00000290146 C1R RPS20P29 SLC2A14 ENSG00000255581 FAM90A1 ALG1L10P FAM86FP AC092745.5 PHC1 LINC00612 A2M-AS1 ENSG00000256155 IQSEC3P2 RNU6-545P GPRC5D-AS1 GRIN2B ENSG00000214772 H4C16 H2AJ
ENSG00000289909 ENSG00000255727 PTPRO PDE3A ENSG00000256879 SPX ST8SIA1 SOX5 ENSG00000278969 FAM133GP SSPN ENSG00000255968 INTS13 FGFR1OP2 OVCH1 TMTC1 ENSG00000276431 TSPAN11 YARS2 AC087588.3 RNA5SP357 DUX4L27 AC079460.2 CNTN1 PDZRN4
ADAMTS20 DBX2 ENSG00000257319 ENSG00000273015 SLC38A4 AC121338.1 COL2A1 H1-7 ADCY6 ADCY6-DT FKBP11 TUBA1A PRPH FAIM2 LINC02395 AC025154.1 AQP5 RPL26P33 TMPRSS12 HIGD1C TFCP2 DAZAP2 SLC4A8-AS1 ANKRD33 ATG101
KRT7 KRT87P ENSG00000257830 AC121757.1 KRT72 KRT73-AS1 PFDN5 ENSG00000288663 MYG1 MYG1-AS1 PRR13 ENSG00000257379 CALCOCO1 HOXC12 ENSG00000275589 ENSG00000277994 ENSG00000250432 NFE2 PPP1R1A NEUROD4 ITGA7 RPL41 AC034102.7 RNF41 BAZ2A
ATP5F1B LRP1 MIR1228 MIR616 MBD6 DCTN2 SLC26A10P OS9 AGAP2-AS1 AGAP2 AC025165.5 AC025165.4 AVIL LOC101927608 LINC03235 SLC16A7 TAFA2 AVPR1A ENSG00000279444 DPY19L2 AC078962.2 ENSG00000255866 HMGA2 RPSAP52 HELB
GGTA2P LINC02408 ENSG00000257818 AC020656.1 FRS2 BEST3 MYRFL PTPRR LGR5 TRHDE ENSG00000236333 PHLDA1-AS1 AC124784.1 ENSG00000257199 SYT1 ENSG00000258048 PAWR MYF6 LIN7A PPFIA2 AC010201.3 PLXNC1 ENSG00000257847 TMCC3 KRT19P2
ENSG00000241556 NTN4 AMDHD1 CCDC38 ENSG00000257920 SLC25A3 SLC17A8 GAS2L3 ANO4 AC063948.1 SYCP3 WASHC3 LINC00485 PAH C12orf42 EID3 NUAK1 RFX4 ASCL4 AC008119.1 SVOP ENSG00000279630 FOXN4 KCTD10 UBE3B
GLTP AC007834.1 ARPC3 CUX2 ENSG00000229186 MIR6861 RPL6 AC004551.1 DTX1 RASAL1 CFAP73 SDSL LHX5 ENSG00000257935 LINC01234 TBX5 LOC105369998 MIR4472-2 MAP1LC3B2 AC125603.3 KSR2 VSIG10 SUDS3 LOC124903031 LINC02440
SRRM4 HSPB8 LINC00934 CCDC60 TMEM233 PLA2G1B MSI1 ENSG00000239881 AC003982.1 TRIAP1 GATC COQ5 HNF1A HNF1A-AS1 CFAP251 LRRC43 CCDC62 ENSG00000280138 DNAH10 ENSG00000178882 ENSG00000280354 ENSG00000255595 ENSG00000286386 LINC00943 AC068787.4
ENSG00000256643 TMEM132C TMEM132D LINC02418 AC055717.2 ENSG00000280405 FZD10 FZD10-AS1 RIMBP2 ENSG00000222438 ENSG00000280200 AC140118.1 ULK1 ENSG00000279283 ENSG00000256804 AC138466.1 LINC02361 AC148477.4 GALNT9 ENSG00000255916 ENSG00000280150 LRCOL1 ENSG00000280311 RNA5SP379 LOC107984132
ENSG00000238132 ST6GALNAC4P1 MICU2 LOC124903134 SACS-AS1 ENSG00000273167 ENSG00000273628 AMER2 SHISA2 GPR12 GSX1 PDX1 LINC00543 CDX2 FLT1 ENSG00000279393 ENSG00000122043 ENSG00000232117 LINC00385 TEX26 TEX26-AS1 LINC01066 N4BP2L1 KL STARD13
AL627232.1 AL139383.1 NBEA MAB21L1 DCLK1 SERTM1 SUPT20H TRPC4 ENSG00000287477 ENSG00000274317 FREM2 LHFPL6 ENSG00000230710 TNFSF11 ENOX1 AL162713.1 AL162713.2 ENSG00000235285 RN7SKP4 ERICH6B RUBCNL ENSG00000287599 CDADC1 ENSG00000288743 ENSG00000176882
ARL11 SPRYD7 AL157817.1 ENSG00000279677 THSD1 ENSG00000290856 PCDH8 PCDH17 PCDH20 KLHL1 ATXN8OS KLF12 AC001226.1 EDNRB OBI1-AS1 LOC780529 SLITRK1 SLITRK5 MIR4500HG AL445647.1 BRD7P5 ENSG00000289887 CLDN10 HS6ST3 AL356580.1
RNF113B SLC15A1 ENSG00000218502 AL137139.2 NALCN FGF14 ENSG00000229792 ENSG00000279965 COL4A2 COL4A1 LINC00567 AL442128.2 PARP1P1 ENSG00000290808 TEX29 LINC00354 ENSG00000229520 LINC01044 F7 KARS1P2 F10-AS1 PROZ ENSG00000233613 LINC00552 ENSG00000233695
ENSG00000259144 EDDM3B RNASE1 AL161668.4 TMEM253 AL161668.1 CHD8 SALL2 DAD1 MMP14 RBM23 ENSG00000237054 SLC22A17 EFS AL132855.1 NGDN THTPA JPH4 DHRS2 DHRS4L1 IRF9 REC8 ENSG00000257126 AL133372.2 SCFD1
NPAS3 ENSG00000289111 SNX6 INSM2 NKX2-1 ENSG00000257520 NKX2-8 SSTR1 CLEC14A LOC112268136 SEC23A SEC23A-AS1 ENSG00000258636 ENSG00000289436 ENSG00000258894 FKBP3 MDGA2 RN7SL1 ABHD12B GNG2 NID2 ENSG00000258503 AL365295.1 LOC124903317 ENSG00000271180
TBPL2 TMEM260 OTX2 ENSG00000258776 AL355834.2 SLC35F4 AL139021.1 GPR135 CCDC175 LRRC9 AL133299.1 SIX6 CDC50B SNAPC1 SYT16 RHOJ LOC124900352 GCATP1 HSPA2-AS1 HSPA2 ENSG00000289290 RAB15 LINC02290 PLEK2 RDH11
ZFYVE26 AL121820.2 AL391262.1 GALNT16 AL359317.1 PLEKHD1 CCDC177 SMOC1 SLC8A3 ADAM21 SYNJ2BP SYNJ2BP-COX16 MED6 ENSG00000258689 AC004817.3 RGS6 AC004828.2 DPF3 ZFYVE1 RN7SL586P ENSG00000258813 PAPLN ENSG00000133961 ACOT1 ACOT4
ENSG00000288797 ABCD4 DLST RPS6KL1 PGF ENSG00000289918 FLVCR2 ESRRB AF111169.2 ZDHHC22 TMEM63C NGB VIPAS39 ENSG00000258668 SNW1 SLIRP-OT1 NRXN3 DIO2 DIO2-AS1 ENSG00000258675 ENSG00000258743 FLRT2 FLRT2-AS1 GALC KCNK10
FOXN3-AS2 EFCAB11 ENSG00000259053 KCNK13 PSMC1 NRDE2 ENSG00000258935 ENSG00000287663 ENSG00000279286 FBLN5 SLC24A4 RIN3 CHGA PRIMA1 CCDC197 IFI27L2 AL132990.1 SERPINA5 ENSG00000258615 LOC124903372 TUNAR C14orf132 BDKRB2 ENSG00000258691 ENSG00000259059
AL137786.2 AL158800.1 LINC01550 ENSG00000235785 BCL11B HHIPL1 DEGS2 ENSG00000258620 AL132711.1 MIR381 MIR487B MIR377 MIR496 LINC02285 LOC124903386 DIO3OS MIR1247 ENSG00000258404 DYNC1H1 MOK MIR4309 LINC02323 AL132801.1 AMN LBHD2
ENSG00000288610 ENSG00000259374 LINC00605 RAP2CP1 MIR203A MIR203B ENSG00000289840 AL583722.2 VESTAR AL583810.2 PLD4 AL512356.5 BTBD6 CRIP1 ENSG00000257341 ENSG00000230157 IGHV3-22 IGHV7-34-1 IGHVIII-38-1 GOLGA6L2 ATP10A GABRB3 AC174469.1 ENTREP2 LCIIAR
SCG5 AC123768.5 SCG5-AS1 GREM1 GREM1-AS1 RYR3 RYR3-DT EMC7 PGBD4 ENSG00000259917 GJD2 CSNK1A1P1 AC078909.1 AC078909.2 LINC01852 LOC105370777 ENSG00000278621 ENSG00000279537 PAK6-AS1 ENSG00000279409 ENSG00000259307 CCDC9B IVD PPP1R14D ENSG00000251161
ENSG00000259405 RPAP1 ENSG00000259838 LOC105370791 ZNF106 UBR1 EPB42 FRMD5 SORD2P GATM AC025580.3 SQOR SEMA6D FBN1 FBN1-DT COPS2 ENSG00000259467 USP8 GLDN TMOD3 LEO1 BCL2L10 MYO5C ATOSA ENSG00000287500
LOC101928499 AC025271.3 ENSG00000259477 ENSG00000259285 ENSG00000289948 ENSG00000240934 LIPC-AS1 RNF111 MYO1E RPL21P117 GTF2A2 FOXB1 ENSG00000289162 GOLGA2P11 APH1B CA12 USP3-AS1 CSNK1G1 OAZ2 AC103691.1 CILP SNORA24B IGDCC3 DPP8 SMAD6
AC009292.2 SKOR1-AS1 ENSG00000260109 ITGA11 CORO2B EWSAT1 ENSG00000289525 LARP6 INSYN1 LOXL1-AS1 ISLR2-AS1 CYP11A1 ENSG00000261821 CYP1A1 MIR4513 SCAMP5 TMEM266 CSPG4P13 IDH3A DNAJA4 DNAJA4-DT CHRNA3 LOC390614 RASGRF1 MIR184
ANKRD34C-AS1 MINAR1 RNU6-667P ARNT2 ARNT2-DT AC023302.1 CEMIP MESD ENSG00000259461 CFAP161 ENSG00000260836 WHAMM BNC1 ENSG00000259404 ENSG00000259609 ENSG00000291062 ENSG00000176700 NMB ALPK3 ENSG00000286505 MIR1276 ENSG00000259195 NTRK3 LINC01586 ACAN
ENSG00000259441 AP3S2 ARPIN ARPIN-AP3S2 ZNF710-AS1 U7 RN7SL346P RN7SL736P FURIN FES ENSG00000258665 AC123784.1 ST8SIA2 ENSG00000258527 ENSG00000288991 AC091078.2 MCTP2 LETR1 ENSG00000285700 SCDAL AC087477.5 AC022523.1 FAM169BP ENSG00000259356 ENSG00000259430
ASB7 ALDH1A3 AC090164.2 HBM MIR5587 WDR90 ENSG00000228201 AL022341.2 ENSG00000279441 AL031008.1 AC009041.4 SSTR5 SSTR5-AS1 AL031598.1 ENSG00000259910 TMEM204 ENSG00000280062 ENSG00000280231 HS3ST6 NOXO1 AC009065.7 AC106820.3 PDPK1 PRSS22 AC003965.2
OR1F1 ENSG00000288935 GLIS2-AS1 AC012676.3 C16orf96 NUDT16L1 SEPTIN12 SMIM22 PPL NAGPA RBFOX1 TMEM114 ABAT ENSG00000260350 ENSG00000261647 ATF7IP2 TVP23A PRM2 PRM1 ENSG00000175604 AC010333.3 SHISA9 MIR193B NTAN1 XYLT1
ARL6IP1 ENSG00000260342 AC130456.4 CCP110 GPR139 ENSG00000263237 THUMPD1 OTOA RRN3P1 HS3ST2 LOC107984851 SCNN1G SCNN1B COG7 LOC124903667 CCNYL7 ERN2 AC012317.1 ENSG00000279756 TNRC6A ARHGAP17 HS3ST4 C16orf82 AC092725.1 KATNIP
GTF3C1 ENSG00000291188 ENSG00000284685 C16orf54 AC009133.3 ENSG00000238045 PRRT2 ENSG00000280893 GDPD3 CORO1A ENSG00000280137 ENSG00000260678 FBXL19 FBXL19-AS1 AC135050.3 AC009088.3 TRIM72 TGFB1I1 ENSG00000280132 KRABD5 ZNF267 ENSG00000261727 ENSG00000261259 ENSG00000291264 RNA5-8SP2
AC018558.1 ENSG00000269622 ENSG00000260909 AC007494.2 ENSG00000260347 ENSG00000287469 C16orf78 CNEP1R1 LOC124900375 ENSG00000260031 LOC124903770 NOD2 AC025810.1 SALL1 LOC105371256 ENSG00000260057 TOX3 MPHOSPH10P1 ENSG00000261804 AC007347.1 AC018553.2 IRX3 AC018553.1 AC106738.1 ENSG00000259725
AC109462.2 MMP2 SLC6A2 ENSG00000260549 ENSG00000291105 MT1E MT1M ENSG00000205360 MT1H MIR6863 CX3CL1 POLR2C ADGRG1 AC018552.2 NDRG4 CDH8 AC012325.1 CA7 ENSG00000288854 ENSG00000265690 E2F4 ELMO3 FBXL9P TMEM208 ZDHHC1
AGRP GFOD2 TSNAXIP1 RANBP10 NRN1L PSKH1 PSMB10 DPEP3 ENSG00000289991 ESRP2 AC020978.4 AC126773.6 CDH3 CDH3-AS1 PDXDC2P-NPIPB14P PDXDC2P ENSG00000290709 ZNF23 ENSG00000247324 ZNF19 PMFBP1 ENSG00000260848 ZNRF1 ENSG00000280152 ENSG00000287194
AC009139.1 VAT1L MAF ENSG00000279841 AC099524.1 ENSG00000289733 SDR42E1 CDH13 ADAD2-AS1 WFDC1 AC010551.2 ENSG00000261471 ZDHHC7 LINC02139 LOC100422319 IRF8 LINC02135 ENSG00000268754 FENDRR FOXF1 FOXC2 ENSG00000260944 FOXL1 ENSG00000260795 ENSG00000289423
LINC02181 ENSG00000260443 AC134312.1 ENSG00000289563 IL17C AC135782.3 TUBB3 AC092143.2 AC133919.2 DOC2B AC087392.5 MIR3183 ENSG00000235361 BHLHA9 RN7SL105P SCARF1 TLCD2 RTN4RL1 RAP1GAP2 OR1R1 OR3A2 P2RX1 GGT6 ALOX15 ENSG00000262495
ZFP3 ZFP3-DT USP6 SMIM48 WSCD1 BTF3P14 PITPNM3 ENSG00000274114 ENSG00000290366 FBXO39 ENSG00000279296 TEKT1 SPICP3 ALOX12 ASGR1 ACADVL PHF23 ELP5 CTDNEP1 CLDN7 YBX2 TMEM256 ENSG00000262481 AC113189.1 FGF11
TNFSF13 AC016876.3 EFNB3 RPL29P2 KDM6B TMEM88 ENSG00000280046 KCNAB3 ENSG00000262730 GUCY2D SNORD118 CCDC42 PIK3R5 AC002091.1 PIK3R5-DT NTN1 GAS7 SHISA6 AC005548.1 MYOCD ENSG00000280168 AC005277.2 AC005224.1 ZNF286A ENSG00000255104
TRPV2 SNORD49A NEK4P2 ENSG00000265853 LINC03227 ENSG00000290056 AC020558.6 MIR33B AC007952.4 SNORD3D AC124066.1 SLC47A1 SLC47A1P1 ENSG00000230607 ULK2 AC015726.2 ENSG00000227685 ENSG00000266364 LINC01563 AC068418.1 UBBP4 TUFMP1 SYPL1P2 ENSG00000263368 PYY2
KRT18P55 UNC119 SNORD4B AC010761.5 ENSG00000264066 SEZ6 AC024619.2 PIPOX ENSG00000263709 AC005562.1 ENSG00000248121 ENSG00000290395 AC127024.2 RNF135 AC138207.4 ENSG00000264148 ENSG00000266865 LOC107984974 EVI2A AC026620.1 C17orf75 AC079336.1 AC079336.4 ENSG00000279781 ASIC2
RNA5SP438 ENSG00000265356 CCL2 TMEM132E TMEM132E-DT CCT6B ZNF830 ENSG00000289211 SLFN11 ENSG00000242660 ENSG00000267321 AP2B1 ENSG00000270977 AC243829.1 ENSG00000275613 AC243773.1 AC243571.2 DDX52 HNF1B RNA5SP440 FBXO47 AC006441.4 STAC2 PPP1R1B ZPBP2
ORMDL3 LRRC3C AC090844.2 GSDMA ENSG00000265799 AC019349.1 KRT17 HAP1 FKBP10 DNAJC7 DHX58 HCRT GHDC HSD17B1-AS1 RNU6-287P IFI35 TMEM106A ENSG00000279602 LINC00910 ENSG00000288909 DHX8 FAM215A NAGS ENSG00000288877 RUNDC3A
RNU6-453P ENSG00000267750 GRN DBF4B SPATA32 ENSG00000267446 ENSG00000263503 ENSG00000264589 MAPT-IT1 ENSG00000262539 AC068234.3 AC040934.1 LRRC46 MRPL10 ENSG00000289599 SNX11 SKAP1 HOXB-AS1 HOXB5 HOXB-AS3 TTLL6 ENSG00000251461 B4GALNT2 ENSG00000279036 SLC35B1
AC015795.1 AC027801.1 AC027801.3 DLX3 ENSG00000250282 SAMD14 COL1A1 ENSG00000249406 TMEM92 ENSG00000253102 EPN3 SPATA20 ABCC3 AC005920.4 CA10 TMEM100 PCTP NOG MSI2-AS1 RNU7-134P MPO MIR142 MIR4736 HSF5 RNU1-108P
RNVU1-34 TUBD1 RPS6KB1 HEATR6 ENSG00000267416 ENSG00000280852 AC025048.1 ENSG00000254114 TBX2 AC005746.2 ENSG00000267280 AC005901.1 ENSG00000279713 MARCHF10 MARCHF10-DT AC005828.3 AC005828.4 ENSG00000265982 ARHGAP27P1-BPTFP1-KPNA2P3 MIR6080 CACNG5 CACNG4 ENSG00000289877 RPL36AP48 AC007448.3
AC007448.5 ENSG00000267472 LINC01482 FAM20A ENSG00000230258 ENSG00000228639 LINC01152 LINC02097 SOX9-AS1 SOX9 ENSG00000227036 SSTR2 AC032019.1 LINC00469 BTBD17 CD300A AC064805.1 FADS6 OTOP3 ATP5PD KCTD2 ENSG00000270993 ENSG00000265342 MYO15B RECQL5
SAP30BP AC087289.5 CDK3 GALR2 ENSG00000267376 CYGB ST6GALNAC1 LOC112268198 LOC400622 ENSG00000267506 AC021683.6 ENSG00000279572 TMC8 TMEM235 ENSG00000279886 ENSG00000267676 CEP295NL AC100788.1 LGALS3BP C1QTNF1 C1QTNF1-AS1 AC127496.6 ENSG00000279692 MIR6786 AC145207.2
AC145207.1 AC145207.7 GPS1 RFNG MIR6787 CSNK1D ENSG00000287737 TEX19 ENSG00000279744 MIR4525 ENSG00000288807 COLEC12 LINC01925 ADCYAP1 ENSG00000265179 AP000894.3 AP005262.2 MYL12B MYL12-AS1 ENSG00000262001 AP002478.2 DLGAP1 EPB41L3 TMEM200C LOC121725015
AP001021.3 L3MBTL4 LAMA1 AP001531.1 AP005432.2 TXNDC2 AP006219.3 LINC01254 AP001180.2 AP005137.2 PPIAP56 ENSG00000267336 ENSG00000267570 ENSG00000267239 MIR4526 ZNF519 ROCK1 GREB1L-DT ENSG00000264289 AC027449.1 ENSG00000283084 ANKRD29 RPL23AP77 CABYR LINC01915
ENSG00000264345 WBP2P1 AQP4 CHST9 CDH2 AC021549.1 ASXL3 ENSG00000267642 NOL4 AC104985.1 DTNA ZSCAN30 ZNF271P AC011815.1 AC015961.2 CELF4 LOC124904288 LINC01902 EPG5 LOC100422497 ARK2C ST8SIA5 ST8SIA5-DT LOC124904294 SKOR2
ENSG00000287673 ENSG00000286583 ZBTB7C-AS2 LINC02837 CFAP53 CXXC1 MRO RPL17P46 RPSAP57 WDR7 BOD1L2 AC100775.1 ST8SIA3 AC090340.1 SEC11C GRP AC010776.3 CDH20 ENSG00000260440 AC105094.2 RNF152 RELCH PIGN CDH7 DOK6
RPS2P6 ENSG00000288828 CBLN2 NETO1 ENSG00000263958 ENSG00000264116 LOC107985177 AC103808.3 ZNF516-AS1 ZNF516 ENSG00000266312 ENSG00000278330 GALR1 LINC01029 ENSG00000263146 SALL3 ENSG00000279637 ENSG00000267287 ENSG00000267409 AC021594.1 HSBP1L1 SPMAP2 SHC2 GZMM MIR3187
ELANE CFD MED16 RNU6-9 R3HDM4 ENSG00000279753 AC027307.3 ONECUT3 LOC100288123 ENSG00000267125 PEAK3 AC005258.2 LINC01775 RNU6-993P ENSG00000105694 AC092068.2 AC006538.3 AC005262.2 ENSG00000252408 TEKTIP1 APBA3 MRPL54 ENSG00000266989 ATCAY EEF2
SHD ENSG00000280239 UBXN6 RFX2-AS1 MIR6790 CRB3 DENND1C C3 ZNF557 MBD3L3 RNA5SP463 AC010336.2 MARCHF2 ENSG00000267986 ZNF426 ZNF426-DT ZNF561 ZNF561-AS1 UBL5 COL5A3 P2RY11 ENSG00000267082 EPOR ECSIT CNN1
ZNF823 ZNF439 ZNF763 ENSG00000286098 ENSG00000213297 ZNF625 LOC100289333 ZNF563 ENSG00000230310 ZNF791 ZNF490 AC018761.3 DNASE2 AC020934.2 FARSA ENSG00000267417 ENSG00000267582 RLN3 EEF1DP1 ENSG00000266913 AC008569.1 ADGRE2 TEKTL1 SYDE1 MIR6795
NOTCH3 BRD4 LOC124904643 CLEC4OP ENSG00000288618 ENSG00000267609 HSH2D EPS15L1 ENSG00000289330 SLC35E1 LOC105372295 ENSG00000279748 AC008737.3 DDA1 PLVAP CCDC194 BST2 BISPR JAK3 RPL18A IQCN LRRC25 ELL FKBP8 RNU6-1028P
LPAR2 GMIP ENSG00000275540 ENSG00000267693 ZNF682 ZNF90 ZNF626 ZNF85 ENSG00000289297 ZNF708 ZNF738 ZNF493 LINC00664 ZNF429 AC123912.4 ZNF257 ZNF91 LINC01224 ZNF726 ERVE-5 LINC00906 LOC124904682 AC007786.4 ENSG00000290058 SLC7A9
AC008738.7 SLC7A10 AC008738.5 CHST8 ENSG00000277013 ENSG00000289539 WTIP LINC02965 ENSG00000269037 LINC00904 ENSG00000269303 SCN1B FFAR2 GAPDHS ETV2 TYMSP2 PROSER3 KIRREL2 TYROBP ENSG00000267786 AF038458.2 ALKBH6 ENSG00000248101 LOC101927572 OVOL3
ZNF382 AC074138.1 AC020928.2 ZNF790-AS1 ZNF829 ZNF568 ZNF585B ZNF383 ZNF875 ENSG00000279936 AC022148.1 WDR87BP SPINT2 RASGRP4 AC011455.1 CCER2 ENSG00000269547 AC010605.1 PAK4 IFNL4 SELENOV ENSG00000269069 CCNP AC118344.1 ENSG00000268797
CYP2T1P CYP2S1 B9D2 ENSG00000255730 RABAC1 ATP1A3 ENSG00000285505 CNFN CXCL17 ENSG00000230558 CD177 L34079.3 PLAUR KCNN4 ZNF45 ZNF221 ZNF230 ZNF230-DT ZNF222 ENSG00000267022 ENSG00000267144 ZNF224 ZNF225-AS1 ZNF225 CEACAM16-AS1
BCL3 MIR8085 CBLC EXOC3L2 ERCC1 MEIOSIN RSPH6A SYMPK NANOS2 PGLYRP1 HIF3A PNMA8C PNMA8B STRN4 FKRP C5AR2 SLC8A2 EHD2 PLA2G4C-AS1 KDELR1 NTN5 FUT2 MAMSTR IZUMO1 HSD17B14
LHB NTF4 AC008687.3 ENSG00000283663 TEAD2 GFY SNORD33 SNORD32A SCAF1 ADM5 LOC105372435 ENSG00000269352 ENSG00000287001 AC010325.2 KLK1 KLKP1 KLK4 ENSG00000228674 SIGLEC9 SIGLEC17P VSIG10L CLDND2 ENSG00000269181 ENSG00000268957 AC018755.1
ZNF577 ZNF649-AS1 ZNF836 ENSG00000267827 AC010320.1 ZNF610 ENSG00000291131 VN1R103P RNU6-698P MIR520C MIR518C HMGN1P32 MIR373 CACNG8 ENSG00000276206 NDUFA3 OSCAR MIR6802 SSC5D SBK2 ZNF579 ZNF784 ENSG00000267689 VN1R106P NLRP4
